# skeletal muscle myosin thick filament assembly

Organism: Mus musculus
Source: Gene Ontology annotations
Aspect: biological process
Evidence codes: IBA biological aspect of ancestor; IEA electronic annotation; ISO sequence orthology; ISS sequence or structural similarity

The aggregation, arrangement and bonding together of proteins to form the myosin-based thick filaments of myofibrils in skeletal muscle.

Genes annotated directly (3):
- Tcap (titin-cap): involved in, IBA; IEA; ISO
- Ttn (titin): involved in, ISO
- Myh11 (myosin, heavy polypeptide 11, smooth muscle): involved in, ISS

Identifier: GO:0030241
Parent terms: is a striated muscle myosin thick filament assembly; part of skeletal myofibril assembly
